Disease: hamartoma
Species: Xenopus tropicalis
Database: Alliance of Genome Resources disease annotations
Description: A benign neoplasm characterized by disorganized tissue formed by a mixture of cells native to a particular anatomical location.
Identifier: DOID:3462
Synonyms: hamartomas; hamartomatous polyp
Parent terms: is a benign neoplasm
Child terms with annotated genes: hamartoma syndrome (13); congenital heart defects, hamartomas of tongue, and polysyndactyly (1); multiple benign circumferential skin creases on limbs (2); Pallister-Hall syndrome (2)
Evidence codes: IEA electronic annotation

Associated genes (5):
- actb (actin, beta): implicated via orthology, IEA based on ACTB (Hsa)
- bmpr1a (bone morphogenetic protein receptor type 1A): implicated via orthology, IEA based on BMPR1A (Hsa)
- hmga2 (high mobility group AT-hook 2): implicated via orthology, IEA based on HMGA2 (Hsa)
- mif (macrophage migration inhibitory factor): marker via orthology, IEA based on MIF (Hsa)
- smo (smoothened, frizzled class receptor): implicated via orthology, IEA based on SMO (Hsa)

Further genes annotated to more specific terms (18):
akt1 bmp4 flna gli2 gli3 ifng mapre2 mmp9.2 mtor pik3ca pten rheb rhebl1 sec23b tsc1 tsc2 tubb wdpcp
